# putrescine transport (GO:0015847)

Organism: Homo sapiens
Source: miEAA, GO Annotations indirect mature

microRNAs (60):
hsa-miR-1275, hsa-miR-1307-3p, hsa-miR-1343-5p, hsa-miR-149-3p, hsa-miR-181d-3p, hsa-miR-1908-5p, hsa-miR-212-5p, hsa-miR-3144-5p, hsa-miR-3189-3p, hsa-miR-326, hsa-miR-330-5p, hsa-miR-335-5p, hsa-miR-3616-3p, hsa-miR-3941, hsa-miR-3960, hsa-miR-4275, hsa-miR-4300, hsa-miR-4467, hsa-miR-4525, hsa-miR-4655-5p, hsa-miR-466, hsa-miR-4665-5p, hsa-miR-4667-5p, hsa-miR-4672, hsa-miR-4680-5p,
hsa-miR-4687-5p, hsa-miR-4700-5p, hsa-miR-4706, hsa-miR-4723-5p, hsa-miR-4728-5p, hsa-miR-4730, hsa-miR-4749-5p, hsa-miR-5008-5p, hsa-miR-5010-5p, hsa-miR-514a-5p, hsa-miR-5591-5p, hsa-miR-5698, hsa-miR-625-5p, hsa-miR-637, hsa-miR-663a, hsa-miR-6726-5p, hsa-miR-6768-5p, hsa-miR-6770-3p, hsa-miR-6777-5p, hsa-miR-6784-5p, hsa-miR-6785-5p, hsa-miR-6787-5p, hsa-miR-6825-5p, hsa-miR-6851-3p, hsa-miR-6856-3p,
hsa-miR-6870-5p, hsa-miR-6883-5p, hsa-miR-6889-5p, hsa-miR-7111-5p, hsa-miR-7155-5p, hsa-miR-7160-3p, hsa-miR-8072, hsa-miR-8089, hsa-miR-920, hsa-miR-939-5p
